Organism: Canis lupus familiaris
Source: Gene Ontology annotations
Aspect: biological process
Evidence codes: IEA electronic annotation

Genes annotated directly (3):
- ACTN3 (actinin alpha 3): involved in, IEA
- NEUROG1 (neurogenin 1): involved in, IEA
- TIFAB (TIFA inhibitor): involved in, IEA

Further genes annotated to more specific terms (1):
GRK2

GO term: negative regulation of relaxation of muscle
Any process that stops, prevents or reduces the frequency, rate or extent of relaxation of muscle.
Identifier: GO:1901078
Synonyms: down regulation of relaxation of muscle; down-regulation of relaxation of muscle; downregulation of relaxation of muscle
Parent terms: is a negative regulation of multicellular organismal process; is a regulation of relaxation of muscle
Regulates: negatively regulates relaxation of muscle
Child terms with annotated genes: negative regulation of relaxation of smooth muscle (1)
